Organism: Mus musculus (genes given as human orthologs)
Source: Harmonizome dataset Allen Brain Atlas Adult Mouse Brain Tissue Gene Expression Profiles
Set type: tissue
Association: gene-tissue associations by differential expression of gene across tissues
Measurement: gene expression by in situ hybridization

High expression (589):
ARHGAP6, RNF41, ABCA6, BRCA1, IL17F, LRCH1, FAM161B, PLAAT1, LRRC72, ANKS6, CEP15, DPH2, CNR2, IFIT2, RBL1, BAG2, IPO9, CDHR2, HPX, OC90, SGCZ, KMT5B, LRIT2, PYY, PPEF2,
MYH7, TMPRSS11A, SLC12A4, AUNIP, MRGPRE, ADCYAP1, PLA2R1, CREBZF, NUP155, TEDDM1, HINT2, TRAF3IP2, PLA2G12A, VPS51, NOTO, FOXB1, FGF4, ACIN1, GSPT2, FAH, PAM, RMDN2, DENND4B, CBY3, DNAH7,
SPMAP1, SOX11, TSLIG2, RPL37, DGKA, DPEP2, C1orf146, KREMEN2, INTS3, SLC5A12, MTX2, AIDA, GASK1A, RNF135, PRSS50, CST5, TDRD7, CALCRL, MYOZ1, PKP3, C2orf80, GALNS, MCM3, MYNN, CACNA2D1,
GZMK, KPNA7, DDX55, ADAMTS2, CCSER1, NIM1K, HIF1A, RNF128, B4GALT4, SRMS, DNAJC17, VPS52, KIAA1328, NOX4, KRABD3, DENND2B, EFR3B, SCN7A, GDPGP1, CTXN2, ANGPT1, F8, APEX2, ERBB4, NRP1,
COL6A6, EBF3, PEX11G, POLR1D, MTHFD2L, FBP2, DOK2, IFNLR1, VKORC1L1, AADAT, FIGNL1, DNAJC16, MEOX1, CENPM, IDO1, ARHGAP27, PRKAA2, CISH, INAVA, TSPAN3, RPS23, PPM1N, AFM, CNTN5, ABHD8,
NFATC3, RPL37A, NLRC4, RIC1, NKTR, BDNF, CD44, GRM6, ACTL7B, SHISA2, C2, RPS27L, WDR6, SRFBP1, FGF19, CALCR, OS9, GGNBP2, ACRV1, CDK20, PTBP2, CBLC, COL4A1, POU2F2, DNAJB13,
CLDN7, ADM, ZMYND10, GHRHR, IL6R, ANKRD23, TMPRSS6, FASTKD4, AGBL2, NMRAL1, CHRM5, C1orf50, FGFR3, EIF4EBP1, RBM14, ITGAM, TMEM175, RSPH3, PITHD1, TGFBR1, BPI, MACROH2A1, DUSP13B, MSRB2, RHOC,
EYA4, AATF, FTSJ3, PITX2, GEMIN4, MAST1, IQCB1, SDC2, TNFRSF10A, HACD1, PFDN5, SPACA7, COL19A1, PLAGL1, FZD9, PLXDC2, FOXA1, KATNA1, TRIM71, RYR3, CPA4, NKG7, PDILT, FSCN2, BBS10,
TMEM145, ZMYND19, PRKACB, ABCB4, NOM1, IL10RB, SLAMF1, CD180, AMY2B, G6PC1, CLNK, SUFU, ZNF639, ZDHHC24, KRT84, IFIT1, ADGB, CD300LD, CHCHD1, AK2, PPP1R14C, GPATCH2, JPH2, USP9X, BATF3,
PCDH17, RAB9A, C4orf33, RP1L1, SNX4, MST1, SCRIB, LEPR, ZNF764, PCDHGC4, USP29, GPR174, ZDHHC12, NTM, ZNF462, SEMA4A, NRSN1, IL22RA1, PTGER1, BOLL, BSX, COL4A2, NHLH2, YJU2, CHAF1B,
EPB41L4A, PTP4A3, CFAP77, GRM2, CCNC, PAPSS1, SCAMP4, DCN, FAM53C, ZNF410, MME, GPLD1, LILRB3, SLC39A9, TTC4, SLC5A9, NCAM1, HP1BP3, CFAP58, SLC16A10, IKZF4, FCER1G, F2R, PTGR2, EDNRA,
CSN2, BRINP3, MAPK1IP1L, GPS1, C2orf68, CEP41, TMEM94, CUTC, CCL24, C9orf40, CCDC82, MORC3, NUP210, GRTP1, TMTC4, SERPINA12, ST8SIA3, NXPH1, ACP7, PGM1, GPR171, LARS2, CHRNB1, TEX22, ALDH4A1,
CLEC4G, ABCC9, EIF2B3, D2HGDH, KEAP1, EBPL, PIK3R4, CSPP1, YTHDF2, TM2D3, FRAT1, NIF3L1, CCDC61, CSMD3, PACC1, AVPR1A, ETNPPL, TAF9B, HOXB6, CARMIL3, CATSPER3, MMP10, FHL5, EXOC6, TMEM183A,
NECAP2, PEG3, GTSE1, ZNF91, BARHL2, ITLN1, ERG, RNF151, DUSP2, LAD1, ECE2, FCRLA, CLSTN2, SCG2, RIPK2, QPCTL, GABRG2, PIK3C2G, SLC37A1, GK2, MCFD2, GABRP, FAM20B, RPL3L, FGF3,
PARP8, GRAMD2B, ZNF879, DRAM1, ARHGAP19, L3HYPDH, ALG5, REG3G, CCDC15, ZMYM3, RIMKLB, IGF2, IQCK, MYBPC2, USP22, ANKS3, AKAP8L, CHRDL1, SCRG1, NYNRIN, S100A4, SERPINA11, UBQLNL, CRTC3, VPS72,
ERMARD, GRAMD1A, TAAR5, ZFP57, CCDC138, HSPA13, IL1RAPL1, WIF1, ST18, GPR35, RAD51B, MICU2, STK33, MS4A8, ANXA9, FGB, CD86, NAV1, TRAPPC5, C18ORF21, RRH, ENPP1, CLU, SERPINA5, DTX2,
PIGV, IRGQ, SLC8A3, RGS5, CYP11A1, PCBD1, UCP1, EML6, RAG1, NTSR1, CARTPT, DUSP11, CLPTM1L, CERS5, XIRP2, PTCRA, RABL2A, HECA, ZFP82, SAMHD1, FGF21, DYNLRB1, CHST7, ANKRD34A, LOC102723903,
KCNQ1, MTNAP1, SELP, GPX3, MCUR1, ZC3H8, FAM114A2, TGDS, ITGA10, PKIA, LRR1, ANKRD6, RALYL, HIGD1A, KIFAP3, CSNK1D, SMPD2, BAIAP2L2, DTYMK, MDH1B, POU5F2, PTPRCAP, ANKRD2, KCTD10, CDK18,
SEMA4G, COL4A4, TRA2B, PER3, AKT1, PHLPP1, CIMAP1D, GPM6A, RRM1, PMCH, ATP2C2, GTF3C2, ADIPOQ, DNAJC1, BIRC2, ULK3, TMEM184B, NME5, NLGN2, LAMP3, SORCS1, C3, CLCA2, NSUN6, ASB15,
STARD7, SPEM2, SLC17A6, SLC13A3, ANKRD65, PRPSAP2, SMIM5, BRWD1, TRABD, MIOX, MOGAT2, RTCB, NLRC3, CDK1, MAPKAPK3, SMAD5, TMEM209, SNAPC3, OR51F2, PLEKHM1, PGLYRP1, IL20RB, ASB4, SERINC1, CACNG1,
SIRT4, TCEA2, PRR18, NSG2, NKAIN2, HDAC11, CNN1, PSMB4, MYOT, MOSMO, MAGEL2, VPREB3, MOB3A, NRP2, PARVG, SLC44A4, APOF, SPATA9, SMYD4, PRMT2, NFIL3, CCL28, FBN2, RPL21, OBI1,
MASP2, MYD88, EGF, IER3, SNX33, HPRT1, LRIT1, PSMG2, ITIH3, IFNA4, GABRQ, TACR3, SPTSSB, C14orf39, OR52D1, CMA1, NDFIP1, HUWE1, SERAC1, FKBP6, CD19, IRF8, FGF14, COL11A1, SGSM1,
FAAP20, FGF20, SPACA3, FECH, CLCC1, IZUMO1, ALOX5, GPR146, SLC9A6, RPN2, SMTNL2, ZNF519, CREBRF, CAPRIN2, CDX2, SOX13, FOXJ2, C1D, MTIF2, GABRB1, CMIP, GOLGB1, DCAF11, CYBB, TEAD2,
TAC1, RAB9B, PCDHGB5, BMP10, NDUFAF8, TNFSF15, ALDH16A1, OR51I1, LGALS3, ARHGEF16, RPL12, DMRTB1, PNLIP, GPRC5A

Low expression (659):
OVOS2P, RIBC1, EFR3A, GPBAR1, TMEM170A, LRRIQ3, CD40LG, DPP7, FBXO47, DNAAF3, C16orf46, DHRS7B, KLK8, H2BC18, SNIP1, TPPP2, USP44, PPP3CC, ABHD6, KLHDC1, MRPL53, SEC14L4, POLI, RMC1, GDNF,
NPM3, SSTR4, SLC38A9, UBE2W, YRDC, CEP76, WNK4, SORBS1, PHOSPHO1, SKP2, CIT, GORAB, FOXI2, POFUT1, LZTS1, LMNB1, RNF181, BFSP1, GSTK1, DMXL1, FOXK1, CYP4A11, KRT15, WDR76, TRPA1,
KLHL40, MOB3C, GEMIN8, CFAP53, KLRG1, DNAJC28, TRIOBP, SLC36A3, CKMT2, TBXA2R, RPF1, ZBTB35, THOC2, RAB33B, POLRMT, MRRF, NAPA, PRKD1, ZAR1, TEX26, DPM1, MLLT10, WDR38, KLHL6, HOXD3,
MRPL46, PLEKHG4, GTSF1L, KRT4, KLF12, C8A, C6orf120, ERCC6L2, ZNF8, OLFM4, DSC1, GCM1, IL13, NSMCE3, NEB, TSEN54, SPOUT1, CD70, JPH1, EPN3, ZNF688, SACK1A, DIMT1, WDR44, ZRANB3,
C1QTNF5, STK10, MRPL55, H2BC7, KIF9, HSH2D, TCEANC2, HAUS3, PRSS46P, RFT1, RNASEH2B, FKTN, EXOC2, H1-2, TRIM38, MYF5, PROS1, TRIM72, ZNF800, RNF4, ASB11, CCDC110, AREL1, TOGARAM1, DCUN1D3,
CALHM6, IFT122, PACSIN3, RAB4B, GRIN2A, WDR89, CCDC33, GLCCI1, ALOXE3, SERTAD2, ANAPC11, SLC30A3, NIFK, ASPRV1, WASF2, TMEM220, ZNF474, MS4A1, SPECC1, PLEKHO1, POLR3G, FOXH1, CFAP70, DHDH, TMEM230,
UROS, BAG5, YIPF1, KRT75, SEC13, SLC17A7, CSGALNACT1, SCAMP2, CFAP69, ABCA4, EQTN, CCDC87, EDEM2, RAB5IF, FAM78A, CABCOCO1, RECQL, LYSMD1, OTUD4, WDR62, ELAPOR2, LMX1A, CALN1, DIABLO, PABPC1L,
SELE, TTLL4, TFEB, FCRL1, NIT1, SLC25A37, EID2, PLEKHA4, RB1CC1, DAB2, KDM5C, DDX28, BCL2L15, TEN1, GLTPD2, EIF1AX, GGH, GPR160, ITGA8, PHF21B, HOXB5, CDK5, ARL13A, KCTD17, DCLK1,
PNPLA5, RAB11B, NHP2, FNDC11, EHD1, PGPEP1, SRL, IL1RAPL2, TRMT13, LBR, EEPD1, CCDC28B, XYLB, IPPK, GANC, CCDC93, VGLL3, TTI2, DGKE, NDST3, MAB21L4, YOD1, RBP2, OARD1, TWIST1,
MED9, IFT20, LRRC56, SPA17, MIA2, STARD3, APBA2, SRARP, SIGLEC8, YBX2, HPGDS, ZFAND1, POLH, PARP16, TRIM65, EPC1, KIF20A, TNNT2, TBX20, ANGPTL6, MCU, MSC, SAXO6, TMEM151B, ADGRF3,
ADTRP, CYP2U1, ATG14, LMTK2, TAS2R4, SCFD2, TSACC, RAD51C, SMTNL1, FEM1A, TFIP11, MRGPRX1, TESC, UNC13D, CDCP1, BSN, FBXL18, ORMDL2, LGI1, MANBAL, PRKD2, DCP2, PPIG, CDK6, PHIP,
LZTS2, CD8A, FBXW7, ZGRF1, DIO3, SCO1, TWF1, FAM90A1, TYW1, HPS6, ECRG4, FGD4, NPM2, SLC37A4, CENATAC, PROX2, TAX1BP3, TOPBP1, SLC27A5, TBC1D30, HFE, MTUS1, FBXW9, PHF21A, GLRA4,
SPICE1, ZNF646, MIA3, NPLOC4, ANKRD12, LACTB, RRP9, PACRG, LRRC39, PRSS35, WASHC5, AOAH, TMEM60, RSL1D1, PTCD3, MYO1F, TTC39B, CFAP45, SLC26A9, DPH1, FRS2, PIWIL1, PLAA, POLDIP2, SLC75A1,
SLC10A3, ZDHHC11, PPM1L, TMEM151A, LY86, RHBDD3, ACE2, B4GALNT3, ABHD17A, BCOR, CD53, TAF1C, FAM47A, IER5L, MTDH, CIAPIN1, DACT1, PAQR3, MZT1, LPAR3, RNF207, SF3B5, LTB, FBXL15, POLR1E,
ZNF367, CFAP91, ISG20L2, KPNA4, AMTN, NSMF, UFM1, CSTF1, ZNF672, PDE10A, DUSP5, PRCP, IFNB1, LRRN4, EVC2, LNX2, GIT1, RBM26, NAA40, NAIF1, CTR9, SVOPL, TREH, HAL, SCMH1,
PEBP4, C1orf116, ANKEF1, NLRP4, SLC41A2, BCL7A, CNKSR1, NFKBID, PDCD10, IL9R, NOX3, CFAP299, ZNF775, DDHD2, EIF5B, VWA3B, HEY2, DESI2, FBXL14, TDP2, ADRA1A, ABO, NDUFB6, COPS9, GPBP1L1,
LIN54, PCDHB4, CDC42SE1, CCDC174, C1RL, OTUD7B, SLC16A8, ANKMY1, TSEN15, MFRP, AZIN2, RASSF3, KLB, SLC29A2, TAF5L, PSPC1, HAPLN1, FAM3B, MRE11, MRPL3, NDUFS4, ATP2B2, DNAI1, MSH3, KCNQ3,
ZNF770, PLAG1, H3C8, UNC50, METTL24, KLC3, DIAPH1, RAPGEF1, GPR63, SPRY3, SLC16A7, MMP24, GPD1, CPLX1, SVIL, ATP2B1, ZNF707, TAB1, ECSIT, CHM, VIRMA, CCR1, PAN2, KCTD18, ZNF668,
ZNF804A, STRA6, XAF1, TPRG1, R3HCC1L, CCDC102A, STAR, FIRRM, S100A14, LOC101928220, SMC1A, RARRES1, JAGN1, DMRT2, TBC1D22B, HLA-A, FAR2, RNF126, KCND1, ADGRD1, SLC13A4, PIN1, ADGRG3, CFAP57, TMEM216,
TPCN1, BUD13, FITM2, MMP19, SYTL1, GRXCR1, ZBTB45, COL5A1, LMNB2, BMPR1B, ASAP2, OAS2, CLMB, HAGH, ARL11, NQO2, LOC728763, AFG3L2, SHISA6, RUVBL2, ECM1, ASXL1, RP2, METTL4, REG3A,
LAMP5, HLTF, POU4F2, NCAPD2, MFSD8, EIF1AD, UGGT1, HDX, SMIM7, ZFP37, DUOX1, YBX3, OIT3, CLMP, METTL15, SNTB2, ESF1, GRIA3, ADIPOR1, INTS6, RAD1, WDR59, ZBTB11, NOL8, AK9,
MED26, KLHDC7A, RTF2, TEX56P, CDC40, SPPL2C, AMPD1, ULBP1, ARB2A, RAB8A, TMEM17, ACSM5, RNF157, KLHL30, ARL4D, PRRG2, HARBI1, ZNF469, PGP, DMAC1, MCHR1, PMS2, SP6, MRPL30, VSX1,
ATP2A2, TUT4, SEH1L, ZNF277, C8orf74, LIPM, CEP85, ZDHHC8, FABP2, GXYLT2, ZKSCAN3, MTERF1, LIG4, ZBTB43, SALL1, SLAMF6, SGCA, C3orf62, APOB, PCDHB11, TMED5, CDK8, ANKLE1, ATP2B3, EXTL2,
GPR137C, AK7, SLK, MYL1, RASEF, SOAT1, RGS7BP, ANKRD53, MRPS6, TPGS1, IBTK, ZNF426, LGALSL, PKP2, MTMR3, QRFPR, TMEM139, PSCA, PPDPF, HEBP2, RUNX1T1, KLF13, XPOT, RUMY1, STK38L,
VAC14, UBALD2, WRN, INCA1, POMT1, ING1, POP5, TSPAN5, ABCE1, IFT70B, APEX1, ACTG2, NPR1, TEPSIN, NQO1, ILRUN, ZWILCH, TKTL2, BOLA1, MROH6, KAT6A, TLCD3A, SPTY2D1, PARP1, OSTF1,
KCNJ12, LRRK1, NR6A1, MYBL2, PCNX2, PYROXD1, NAALADL1, TRIAP1, CCL13, CFAP126, EDARADD, SKIC2, DDR2, TMTC2, ARPC2, PAX5, GPATCH1, TMEM71, RXFP4, ACP3, CRIPT, NOL9, ADRA1D, ST6GALNAC2, TAF3,
RNF182, SGMS2, CDKN3, P3H2, NCAPD3, OR56A4, C6orf163, NPTX1, PTPRS

Gene list: intermediate periretromammillary nucleus
